Cdk12
Mus musculus, miEAA, miRTarBase mature

microRNAs (8):
- mmu-miR-466i-3p
- mmu-miR-329-3p
- mmu-miR-669i
- mmu-miR-362-3p
- mmu-miR-669j
- mmu-miR-448-3p
- mmu-miR-669k-3p
- mmu-miR-669h-3p
